Mutilating hereditary sensory neuropathy with spastic paraplegia
Homo sapiens, Orphanet rare diseases and associated genes

A rare genetic neurological disorder characterized by infantile to childhood onset of progressive sensory neuropathy in association with spastic paraplegia and mutilating acropathy. Patients present lower limb spasticity and progressive severe sensory loss leading to chronic ulcerations in both upper and lower limbs. Electrophysiological studies are consistent with axonal sensory neuropathy, and nerve biopsy shows axonopathy with loss of myelinated nerve fibers of all diameters as well as of unmyelinated axons.

Identifier: ORPHA:139578
Parent terms: is a Autosomal recessive hereditary sensory and autonomic neuropathy; is a Autosomal recessive complex spastic paraplegia

Associated genes (1):
- CCT5 (chaperonin containing TCP1 subunit 5): disease-causing germline mutation(s), PMID:16399879
